paclitaxel
Homo sapiens, Harmonizome dataset Phosphosite Textmining Biological Term Annotations

A tetracyclic diterpenoid isolated originally from the bark of the Pacific yew tree, Taxus brevifolia. It is a mitotic inhibitor used in cancer chemotherapy. Note that the use of the former generic name 'taxol' is now limited, as Taxol is a registered trade mark. (Chemical Entities of Biological Interest Ontology, CHEBI_45863)

Set type: biological term
Association: protein-biological term associations by occurrence of biological term in abstracts of publications describing phosphosite on protein
Measurement: association by text-mining

Genes (58):
AKT1, ANXA2, ATF2, AURKA, AURKB, BAD, BCL2, BCL2L1, BCL2L11, BIRC5, CAV1, CDC25C, CDH5, CDK1, CENPA, CEP250, CHEK1, CHEK2, DCTN1, DEPTOR, EGFR, ERBB2, ERBB3, FADD, GSK3A,
GSK3B, H3C1, INCENP, JUN, KIF2C, MAP2K1, MAP2K4, MAP3K5, MAPK1, MAPK10, MAPK14, MAPK3, MCL1, MTOR, MYC, NFKBIA, PPP1R12A, PTK2B, PTPN1, RAF1, RB1, RHOA, RPS6KA1, RPS6KB1, SMAD3,
SMC1A, SPAG5, SRC, STAT3, TP53, TPT1, TWIST1, WWC1
